# collagen type XIII trimer (GO:0005600)

Organism: Homo sapiens
Source: miEAA, GO Annotations indirect mature

microRNAs (28):
- hsa-miR-4746-3p
- hsa-miR-4639-3p
- hsa-miR-6501-5p
- hsa-miR-504-3p
- hsa-miR-367-5p
- hsa-miR-3652
- hsa-miR-4477b
- hsa-miR-6893-5p
- hsa-miR-124-3p
- hsa-miR-1304-3p
- hsa-miR-3664-5p
- hsa-miR-4423-5p
- hsa-miR-3135b
- hsa-miR-3910
- hsa-miR-1267
- hsa-miR-6808-5p
- hsa-miR-6794-3p
- hsa-miR-506-3p
- hsa-miR-940
- hsa-miR-3944-5p
- hsa-miR-1182
- hsa-miR-7856-5p
- hsa-miR-122-5p
- hsa-miR-4430
- hsa-miR-1207-5p
- hsa-miR-4763-3p
- hsa-miR-744-3p
- hsa-miR-3714
